Organism: Sus scrofa
Source: Gene Ontology annotations
Aspect: biological process
Evidence codes: IEA electronic annotation; ISS sequence or structural similarity

Genes annotated directly (2):
- FOXE1 (forkhead box E1): involved in, IEA
- SOX11 (SRY-box transcription factor 11): involved in, ISS; IEA

GO term: hard palate development
The biological process whose specific outcome is the progression of the hard palate from an initial condition to its mature state. This process begins with the formation of the structure and ends with the mature structure, whatever form that may be including its natural destruction. The hard palate is the anterior portion of the palate consisting of bone and mucous membranes.
Identifier: GO:0060022
Synonyms: palatum durum development
Parent terms: is a animal gross anatomical part developmental process; part of secondary palate development
